Organism: Arabidopsis thaliana
Source: AGRIS AtRegNet

Confirmed direct targets, PMID 25533953 (8):
IRX9, BLH3, GLP10, REV, LAC17, PGSIP1, AT4G28370, PHB

Transcription factor: ZFP7 (AT1G24625)
